Organism: Homo sapiens
Source: ChEA3 tissue library, heart
Content: genes co-expressed with the factor in samples of this tissue

Co-expressed genes (300):
FBXW5 MAF1 AGPAT2 CENPB SPRYD3 BCL7B INPP5K ZNF524 CCDC107 MARCHF2 TMEM109 CUEDC1 CLTB BORCS6 SLC66A2 AIP SMIM29 CCND3 GNA11 DOHH UBL4A AIFM2 PRADC1 NINJ1 MAP1LC3A
WDR45 ACOT8 HAX1 AURKAIP1 TUSC2 PREB RPS19BP1 TMEM204 TST A4GALT SLC39A3 TMEM205 MRPL54 LSM10 CIAO2B BTBD6 CYSTM1 ASB13 PTGES2 FBXL15 MRPL24 TSSC4 FASTK TMEM203 SPR
DCXR ITPK1 CDIPT ECHS1 TOM1 PLEKHF1 MRPL41 CTSD NDUFB7 HPCAL1 COPS7A SLC25A28 SURF1 PIGT GTPBP6 NENF POMGNT2 LIN7B ZER1 EEFSEC FBXW4 PNPLA2 MYPOP NDUFA13 MIGA2
CHCHD2 HMOX2 GAS2L1 ZNF358 DPP7 WFS1 BSG B3GALT4 LAMTOR1 LRPAP1 VPS4A MRM1 BCS1L CMC4 ADAM15 ACADS TNIP2 ESRRA MRPL38 HDAC11 PSMB10 TMEM127 FAM50B TREX1 MRPS18A
CPTP CLPP MRPS24 SSNA1 ATG4D MUL1 IFI35 FLOT1 NDUFS8 PSMD8 CYC1 TWF2 HACL2 RHOD MAP2K3 TNFSF12 FAM234A ENTPD6 ARL8A VSIR DCTN3 SNAPIN ZNF865 NDUFAF8 TINAGL1
MAFK RSAD1 TCAP SERPINB6 SIRT2 NDUFA11 CLEC3B GHDC CARD19 MSRA PPP1R12C FXR2 IKBKG STOML1 MRPL34 SDHAF1 CDK2AP2 THEM6 TNIP1 MRPL12 CHMP7 BCL2L2 SLX9 ABHD14A SIGIRR
DGCR6L SNPH RILP TP53I13 IDH3G CDC37 MAP3K10 THAP4 USF2 NDUFB10 CHST7 FAM174A ERCC1 TMCO4 GYPC LRP3 CST3 TESK1 RPP25L COX14 RABGGTA OGFOD3 PLPP1 SH3RF3 SPSB3
PARP10 NUCB1 UBTD1 PORCN VAMP5 DNPEP COX4I1 KCTD2 IFRD2 SERP2 PEX16 SLC61A1 CCDC85B FAM3A PEF1 CD151 COMTD1 LYNX1 ABTB1 TMEM120A IPO13 C11orf68 POLR2J CRYL1 PHF1
RABEP2 MACROD1 JOSD2 C16orf86 MPG S1PR4 SLC8B1 GSDMD CRAT URM1 CTU2 URGCP EMC6 NAXE FPGS PWWP2B PAM16 SLC27A4 NDUFB11 PLPP7 SHISA4 TCN2 BCKDK C19orf53 LGALS3BP
SELENOO TPRA1 CCM2 ZNF768 C3orf18 LTC4S ECSIT PEBP1 SUN2 CD320 HINT2 MCAT MZT2B SLC35A4 GPC1 POR ZMAT5 HRAS REX1BD TRMT61A ANKRD9 DMPK SLC25A11 TNFSF13 RPS6KA4
FBXO31 GSN NDUFB8 TOLLIP CDC42EP4 STX10 SCN1B MAPK11 HIP1R TLE5 AVPR2 TXNDC11 NHERF2 MRPS12 TBC1D25 NDUFAF3 ANTKMT PMPCA ICAM3 MRPL40 WDR83OS RHOG MYO1C TRADD HMGCL
ARHGAP27 MRPL20 ZBTB47 MBD3 METTL26 ARHGEF10L NDUFB2 COX6A2 NDUFA8 PYCR2 PHETA1 NBL1 CSDC2 GCAT MRPS11 DRAP1 MCRIP2 PLEKHM2 EIF4EBP3 ZNHIT1 SLC6A8 PHC2 POLR2I SHARPIN CEBPB

Transcription factor: NR1H2 (nuclear receptor subfamily 1 group H member 2)
